Difficulty walking
Homo sapiens, DisGeNET, all sources

UMLS: C0311394
Class: Finding

Score 0.1 to 0.3 (224):
AARS1, ACTA1, ADAR, ADCY5, BIN1, ARSA, ASAH1, ATP6V1A, ATP7B, ATRX, CACNA1A, CACNA1B, CAPN3, CHAT, TPP1, CLTC, COL5A1, COL6A2, COL13A1, CRYAB, CYP27A1, CYP27B1, DAG1, DES, DMD,
DNM1, DNA2, DNM2, DPAGT1, EEF1A2, EIF2S3, FKTN, FGF12, FGF14, FHL1, FLNC, GABRB2, GABRG2, B4GALNT1, GFPT1, GJB1, GLE1, GRID2, GRIN2B, GRIN2D, GYG1, HK1, HPCA, HSPB1, IGHMBP2,
KCNA2, KCNB1, KCNC3, KCND3, LMNA, LRP4, MPV17, MT-ATP6, MT-TW, MYF6, MYH7, MYO9A, NEB, NDUFS8, NF2, NTRK2, PDGFB, PDK3, PEX6, PMP2, PPP3CA, PSAP, RARS1, RTN2, RYR1,
SCN2A, SCN3A, SCN8A, SGCB, SGCD, SLC1A2, SLC18A3, SLC25A1, SMARCB1, SNAP25, SPAST, STXBP1, SURF1, VAMP1, TAF1, TIA1, NKX2-1, TK2, TPM2, TPM3, TTN, VCP, VDR, WARS1, YWHAG,
AP3B2, GAN, USP9X, DYSF, TCAP, GPAA1, SYNGAP1, CCN6, SYNJ1, HSPB3, AP4M1, RAB11B, MYOT, GOSR2, MATR3, WASHC5, MFN2, STUB1, KLHL41, MICU1, SLC30A9, NOP56, RNASEH2A, POMT1, ERLIN1,
AP4B1, AP4S1, ERLIN2, TREX1, CNKSR2, MORC2, TRAK1, SETX, SPART, ARL6IP1, BICD2, SZT2, ATP13A2, AP4E1, FLRT1, CIZ1, SAMHD1, PARS2, NECAP1, SACS, HSPB8, CYFIP2, GMPPB, POMT2, LRP12,
ABHD5, SPG21, ACTL6B, SUFU, WWOX, MSTO1, DARS2, DHTKD1, SLC30A10, TBC1D23, KLHL9, PNPLA2, GJC2, PLEKHG5, HACE1, WDR48, GBA2, PRX, SLC25A19, ELOVL5, SLC5A7, TRAPPC11, IFIH1, MTMR14, ARV1,
KLC2, REEP1, FKRP, FA2H, SLC52A2, RNASEH2B, SH3TC2, EHMT1, UBA5, PYROXD1, DHDDS, PGAP1, SPG11, NUBPL, COASY, DDHD1, FBXO38, SBF2, C19orf12, RNASEH2C, NKX6-2, MYPN, GPT2, ORAI1, ALG2,
MTRFR, STRADA, FDX2, NACC1, NUS1, CYP2R1, CPT1C, SYT2, SLC34A3, TTBK2, ALG14, IBA57, ANO5, RNU12, SLC13A5, KY, ARSI, TGM6, HCN1, AGRN, KBTBD13, CHCHD10, CRPPA, NPHP3-ACAD11
